Disease: Cold Injury
Species: Homo sapiens
Database: Rat Genome Database disease ontology annotations
Description: A physical injury caused by exposure of the body to extremely low ambient temperatures that may lead to loss of body parts, or in extreme cases, death. Examples of cold injury are FROSTBITE and CHILBLAINS.
Identifier: DOID:9001959
Synonyms: Cold Injuries
Parent terms: is a Wounds and Injuries
Child terms with annotated genes: Frostbite (4)
Evidence codes: ISO sequence orthology

Genes annotated directly (2):
- SIK1 (salt inducible kinase 1): ISO PMID:27765842
- CAST (calpastatin): ISO PMID:27765842

Further genes annotated to more specific terms (4):
STING1 TREX1 SAMHD1 RNASEH2B
